DC surface signature (S5)
Homo sapiens, Blood transcription modules (Li and others, 2014)

Genes (82):
- ABCA6 (ATP binding cassette subfamily A member 6)
- ABCC3 (ATP binding cassette subfamily C member 3)
- ABHD12 (abhydrolase domain containing 12, lysophospholipase)
- ACE (angiotensin I converting enzyme)
- ADAM12 (ADAM metallopeptidase domain 12)
- ADAM9 (ADAM metallopeptidase domain 9)
- AGPAT3 (1-acylglycerol-3-phosphate O-acyltransferase 3)
- ALCAM (activated leukocyte cell adhesion molecule)
- ATP1B1 (ATPase Na+/K+ transporting subunit beta 1)
- ATP1B2 (ATPase Na+/K+ transporting subunit beta 2)
- CALCRL (calcitonin receptor like receptor)
- CCRL2 (C-C motif chemokine receptor like 2)
- CD151 (CD151 molecule (Raph blood group))
- CD1A (CD1a molecule)
- CD1B (CD1b molecule)
- CD1E (CD1e molecule)
- CD274 (CD274 molecule)
- CD58 (CD58 molecule)
- CD83 (CD83 molecule)
- CD9 (CD9 molecule)
- CLDN23 (claudin 23)
- COLEC12 (collectin subfamily member 12)
- CRIM1 (cysteine rich transmembrane BMP regulator 1)
- CSF2RB (colony stimulating factor 2 receptor subunit beta)
- CXCL16 (C-X-C motif chemokine ligand 16)
- DCSTAMP (dendrocyte expressed seven transmembrane protein)
- DENND1B (DENN domain containing 1B)
- EMP1 (epithelial membrane protein 1)
- FPR3 (formyl peptide receptor 3)
- FZD5 (frizzled class receptor 5)
- GJB2 (gap junction protein beta 2)
- GPNMB (glycoprotein nmb)
- GPR137B (G protein-coupled receptor 137B)
- GPR157 (G protein-coupled receptor 157)
- GRINA (glutamate ionotropic receptor NMDA type subunit associated protein 1)
- HLA-DQA1 (major histocompatibility complex, class II, DQ alpha 1)
- HLA-DQB1 (major histocompatibility complex, class II, DQ beta 1)
- IL1R1 (interleukin 1 receptor type 1)
- ITPRIPL2 (ITPRIP like 2)
- JAG1 (jagged canonical Notch ligand 1)
- KMO (kynurenine 3-monooxygenase)
- LAMP2 (lysosome associated membrane protein 2)
- LHFPL2 (LHFPL tetraspan subfamily member 2)
- LRFN4 (leucine rich repeat and fibronectin type III domain containing 4)
- LRP11 (LDL receptor related protein 11)
- MFSD12 (major facilitator superfamily domain containing 12)
- MSR1 (macrophage scavenger receptor 1)
- NRP1 (neuropilin 1)
- NRP2 (neuropilin 2)
- OLR1 (oxidized low density lipoprotein receptor 1)
- P2RY6 (pyrimidinergic receptor P2Y6)
- PDCD1LG2 (programmed cell death 1 ligand 2)
- PLPP3 (phospholipid phosphatase 3)
- PRRG4 (proline rich and Gla domain 4)
- PSEN2 (presenilin 2)
- PTGFRN (prostaglandin F2 receptor inhibitor)
- RAMP1 (receptor activity modifying protein 1)
- SDC2 (syndecan 2)
- SIGLEC1 (sialic acid binding Ig like lectin 1)
- SLAMF8 (SLAM family member 8)
- SLC1A3 (solute carrier family 1 member 3)
- SLC36A1 (solute carrier family 36 member 1)
- SLC38A6 (solute carrier family 38 member 6)
- SLC41A2 (solute carrier family 41 member 2)
- SLC49A4 (solute carrier family 49 member 4)
- SLC6A6 (solute carrier family 6 member 6)
- SLC7A11 (solute carrier family 7 member 11)
- SLC7A8 (solute carrier family 7 member 8)
- SLCO2B1 (solute carrier organic anion transporter family member 2B1)
- SPINT2 (serine peptidase inhibitor, Kunitz type 2)
- SRD5A3 (steroid 5 alpha-reductase 3)
- SUCNR1 (succinate receptor 1)
- TACSTD2 (tumor associated calcium signal transducer 2)
- TFRC (transferrin receptor)
- TGFA (transforming growth factor alpha)
- TM2D2 (TM2 domain containing 2)
- TMEM158 (transmembrane protein 158)
- TMEM255A (transmembrane protein 255A)
- TMEM51 (transmembrane protein 51)
- TNFRSF11A (TNF receptor superfamily member 11a)
- TREM2 (triggering receptor expressed on myeloid cells 2)
- TSPAN33 (tetraspanin 33)
